RAB26 (Homo sapiens): relations recorded in curated interaction databases

RAB26 interacts with ADRA2B (IntAct) [PMID 23105096]; APP (BioGRID) [PMID 21832049]; ATG16L1 (BioGRID) [PMID 29965781]; CHM (BioGRID) [PMID 33961781]; CHML (BioGRID) [PMID 33961781]; DBI (BioGRID) [PMID 31536960]; FHL5 (IntAct/BioGRID) [PMID 32296183]; GCH1 (IntAct/BioGRID/HPRD) [PMID 16696853]; GOLM1 (IntAct) [PMID 27569582]; KRT33B (IntAct/BioGRID) [PMID 32296183]; NDUFAF5 (BioGRID) [PMID 33961781]; OIP5 (IntAct/BioGRID) [PMID 32296183]; PCYT2 (BioGRID) [PMID 33961781]; PEBP1 (BioGRID) [PMID 31536960]; PTAR1 (BioGRID) [PMID 33961781]; RABGGTA (BioGRID) [PMID 33961781]; RABGGTB (BioGRID) [PMID 33961781]; RIMS1 (HPRD) [PMID 12578829]; SYP (BioGRID) [PMID 25643395]; UNKL (IntAct/BioGRID) [PMID 32296183].